Relations of Homo sapiens SF3A2 in curated interaction databases, through Pathway Commons

SF3A2 interacts with ACIN1 (IntAct/BioGRID) [PMID 17332742, 35271311]; ACTC1 (BioGRID) [PMID 30890647]; AGGF1 (IntAct/BioGRID) [PMID 17332742]; ALYREF (BioGRID) [PMID 35271311]; ANAPC10 (HPRD) [PMID 16055720]; APBB1 (BioGRID/HPRD) [PMID 16055720]; API5 (BioGRID) [PMID 27684187]; AQR (BioGRID) [PMID 26344197]; ARAF (BioGRID) [PMID 29777862]; ARGLU1 (IntAct/BioGRID) [PMID 17332742]; ARID1A (HPRD) [PMID 16055720]; ASPH (IntAct/BioGRID) [PMID 32296183]; ATF1 (BioGRID) [PMID 17332742]; BAG1 (BioGRID) [PMID 33961781]; BAG2 (BioGRID) [PMID 33961781]; BAIAP2 (IntAct/BioGRID) [PMID 32296183]; BCAS2 (IntAct/BioGRID) [PMID 17332742]; BCLAF1 (BioGRID) [PMID 35271311]; BEND2 (IntAct/BioGRID) [PMID 32296183]; BRD4 (BioGRID) [PMID 32416067, 35987950]; BUB3 (IntAct/BioGRID) [PMID 17332742]; BUD31 (BioGRID) [PMID 26344197]; CCAR1 (IntAct/BioGRID) [PMID 17332742]; CCAR2 (IntAct/BioGRID) [PMID 17332742]; CCDC97 (IntAct/BioGRID) [PMID 28514442, 33961781].
SF3A2 interacts with CCP110 (IntAct/BioGRID) [PMID 30021884]; CCT2 (HPRD) [PMID 16055720]; CCT4 (HPRD) [PMID 16055720]; CCT7 (HPRD) [PMID 16055720]; CD2BP2 (IntAct/BioGRID) [PMID 17332742]; CDC40 (BioGRID) [PMID 35271311]; CDC42 (BioGRID) [PMID 31478661]; CDC5L (IntAct/BioGRID) [PMID 17332742, 20467437, 35271311]; CFAP20 (IntAct/BioGRID) [PMID 17332742]; CHERP (IntAct/BioGRID/HPRD) [PMID 12234937, 17332742, 35831314]; CHM (IntAct) [PMID 19615732]; CIC (BioGRID) [PMID 29844126]; CIRBP (IntAct/BioGRID) [PMID 17332742]; CIT (BioGRID) [PMID 31586073]; CPSF6 (BioGRID) [PMID 35271311]; CRNKL1 (BioGRID) [PMID 35831314]; CSNK1A1 (IntAct/BioGRID) [PMID 32707033]; CTNNBL1 (IntAct/BioGRID) [PMID 17332742, 35831314]; CUL3 (IntAct/BioGRID) [PMID 21145461]; CUL7 (BioGRID) [PMID 24711643]; CWC15 (IntAct/BioGRID) [PMID 17332742, 35831314]; DDX17 (IntAct/BioGRID) [PMID 17332742]; DDX23 (IntAct/BioGRID) [PMID 17332742, 35271311]; DDX39B (BioGRID) [PMID 27684187, 35831314]; DDX42 (IntAct/BioGRID) [PMID 12234937, 17332742, 35271311].
SF3A2 interacts with DDX46 (IntAct/BioGRID) [PMID 12234937, 17332742, 26344197, 35831314]; DDX5 (IntAct/BioGRID) [PMID 17332742]; DHX15 (IntAct/BioGRID/HPRD) [PMID 12234937, 17332742, 24304693, 35831314]; DHX9 (IntAct/BioGRID) [PMID 17332742]; DNAJC8 (IntAct/BioGRID/HPRD) [PMID 12234937, 17332742, 35271311]; DOT1L (BioGRID) [PMID 35850772]; EFTUD2 (IntAct/BioGRID) [PMID 17332742, 35271311]; EIF4A3 (BioGRID) [PMID 35271311]; EIF4G1 (BioGRID) [PMID 26344197]; EIF4G3 (BioGRID) [PMID 26344197]; ELAVL1 (IntAct/BioGRID) [PMID 17332742]; EMC2 (IntAct/BioGRID) [PMID 26496610]; EP300 (BioGRID) [PMID 30110629, 33742100]; ERH (BioGRID) [PMID 35271311]; ESR1 (IntAct/BioGRID) [PMID 31527615]; ESR2 (BioGRID) [PMID 29509190]; EXOSC7 (BioGRID) [PMID 35831314]; FASN (BioGRID) [PMID 35271311]; FUS (IntAct/BioGRID) [PMID 17332742]; GAS7 (HPRD) [PMID 16055720]; GOLGB1 (BioGRID) [PMID 35271311]; GPATCH11 (BioGRID) [PMID 35271311]; GRB2 (IntAct/BioGRID) [PMID 32296183]; H3C1 (BioGRID) [PMID 26527279]; H3C10 (BioGRID) [PMID 26527279].
SF3A2 interacts with H3C11 (BioGRID) [PMID 26527279]; H3C12 (BioGRID) [PMID 26527279]; H3C2 (BioGRID) [PMID 26527279]; H3C3 (BioGRID) [PMID 26527279]; H3C4 (BioGRID) [PMID 26527279]; H3C6 (BioGRID) [PMID 26527279]; H3C7 (BioGRID) [PMID 26527279]; H3C8 (BioGRID) [PMID 26527279]; H4C1 (BioGRID) [PMID 30804502]; H4C11 (BioGRID) [PMID 30804502]; H4C12 (BioGRID) [PMID 30804502]; H4C13 (BioGRID) [PMID 30804502]; H4C14 (BioGRID) [PMID 30804502]; H4C15 (BioGRID) [PMID 30804502]; H4C16 (BioGRID) [PMID 30804502]; H4C2 (BioGRID) [PMID 30804502]; H4C3 (BioGRID) [PMID 30804502]; H4C4 (BioGRID) [PMID 30804502]; H4C5 (BioGRID) [PMID 30804502]; H4C6 (BioGRID) [PMID 30804502]; H4C8 (BioGRID) [PMID 30804502]; H4C9 (BioGRID) [PMID 30804502]; HAPSTR1 (BioGRID) [PMID 35776542]; HBS1L (HPRD) [PMID 12234937]; HECW2 (BioGRID) [PMID 24163370].
SF3A2 interacts with HMG20B (BioGRID) [PMID 12234937, 35831314]; HNRNPA1 (IntAct/BioGRID) [PMID 17332742, 35831314]; HNRNPA2B1 (IntAct/BioGRID) [PMID 17332742, 35831314]; HNRNPA3 (IntAct/BioGRID) [PMID 17332742]; HNRNPAB (IntAct/BioGRID) [PMID 17332742]; HNRNPC (IntAct/BioGRID) [PMID 17332742, 35831314]; HNRNPK (IntAct/BioGRID) [PMID 17332742]; HNRNPM (BioGRID) [PMID 35831314]; HNRNPR (IntAct/BioGRID) [PMID 17332742]; HNRNPU (IntAct/BioGRID) [PMID 17332742]; HNRNPUL1 (IntAct/BioGRID) [PMID 17332742]; HSPA2 (BioGRID) [PMID 33961781]; HSPA8 (IntAct/BioGRID) [PMID 17332742, 27684187, 28514442, 32687490, 33961781]; HSPBP1 (BioGRID) [PMID 33961781]; HSPD1 (BioGRID/HPRD) [PMID 12234937, 35831314]; HTATSF1 (IntAct/BioGRID/HPRD) [PMID 9710584, 17332742, 35271311]; IFITM3 (HPRD) [PMID 11500380, 12234937, 16055720]; ILF2 (IntAct/BioGRID) [PMID 17332742]; ILF3 (IntAct/BioGRID) [PMID 17332742]; IMMT (IntAct/BioGRID) [PMID 30021884]; ISG15 (BioGRID) [PMID 16009940]; ISY1 (BioGRID) [PMID 26344197]; ITCH (HPRD) [PMID 16055720]; JUN (IntAct) [PMID 25609649]; KDM4D (IntAct/BioGRID) [PMID 24981860].
SF3A2 interacts with LARP7 (BioGRID) [PMID 26725010]; LIN54 (IntAct/BioGRID) [PMID 32296183]; LSM4 (BioGRID) [PMID 35271311]; LYN (IntAct/BioGRID) [PMID 31980649]; MALAT1 (BioGRID) [PMID 28973437]; MAP1LC3B (BioGRID) [PMID 33545068]; MAPT (IntAct) [PMID 35063084]; MARK1 (IntAct/BioGRID) [PMID 30021884]; MEN1 (BioGRID) [PMID 35850772]; MFAP1 (BioGRID) [PMID 35271311]; MICALL1 (BioGRID) [PMID 33961781]; MISP (IntAct) [PMID 32296183]; MYC (BioGRID) [PMID 35013218, 36424410]; MYCN (BioGRID) [PMID 35013218]; NCBP1 (IntAct/BioGRID) [PMID 17332742, 35271311]; NCBP2 (IntAct/BioGRID) [PMID 17332742]; NCK2 (IntAct/BioGRID) [PMID 32296183]; NEK4 (IntAct/BioGRID) [PMID 25798074]; NEU2 (BioGRID) [PMID 33961781]; NFX1 (BioGRID) [PMID 31059266]; NIPBL (BioGRID) [PMID 22939629]; NKAPD1 (IntAct/BioGRID) [PMID 28514442, 33961781]; NR2C2 (BioGRID) [PMID 30463901]; NRG1 (HPRD) [PMID 12234937]; NRIP2 (IntAct/BioGRID) [PMID 17332742].
SF3A2 interacts with OBSL1 (BioGRID) [PMID 24711643]; ODF2 (IntAct) [PMID 35709258]; OGT (BioGRID) [PMID 32994395]; OSTF1 (BioGRID) [PMID 32296183]; PABPC4 (BioGRID) [PMID 26344197]; PAN2 (BioGRID) [PMID 23398456]; PCBP1 (IntAct/BioGRID) [PMID 17332742]; PCNP (BioGRID) [PMID 35271311]; PHF5A (IntAct/BioGRID/HPRD) [PMID 12234937, 17332742, 24981860, 33961781, 35831314]; PIGS (IntAct/BioGRID) [PMID 26496610]; PIK3CB (IntAct/BioGRID) [PMID 32707033]; PLEKHG7 (BioGRID) [PMID 32203420]; PLRG1 (IntAct/BioGRID) [PMID 17332742, 26344197, 35271311]; PNN (IntAct/BioGRID) [PMID 17332742, 35271311]; PPIE (IntAct/DIP/BioGRID) [PMID 22939629, 25599396]; PPP1CA (IntAct/BioGRID) [PMID 17332742]; PPP1R8 (IntAct/BioGRID) [PMID 17332742]; PQBP1 (IntAct/BioGRID) [PMID 17332742]; PRC1 (BioGRID) [PMID 31586073]; PRCC (IntAct/BioGRID) [PMID 17332742]; PRKN (BioGRID) [PMID 35256949, 35509820, 35987950]; PRPF19 (IntAct/BioGRID) [PMID 17332742, 26344197]; PRPF3 (IntAct/BioGRID) [PMID 17332742, 22939629, 35271311]; PRPF31 (BioGRID) [PMID 22939629, 26344197]; PRPF39 (BioGRID) [PMID 35831314].
SF3A2 interacts with PRPF4 (BioGRID) [PMID 26344197]; PRPF40A (IntAct/BioGRID/HPRD) [PMID 16055720, 17332742]; PRPF6 (IntAct/BioGRID) [PMID 17332742, 35271311]; PRPF8 (IntAct/BioGRID) [PMID 17332742, 22939629, 35271311]; PRPS2 (BioGRID) [PMID 33961781]; PSMD14 (BioGRID) [PMID 35530310]; PSMD3 (BioGRID) [PMID 26344197]; PSRC1 (IntAct/BioGRID) [PMID 30021884]; PUF60 (IntAct/BioGRID) [PMID 12234937, 17332742, 35831314]; PYHIN1 (BioGRID) [PMID 28077445]; QPRT (IntAct/BioGRID) [PMID 26186194, 28514442, 33961781]; RAE1 (BioGRID) [PMID 19615732]; RAPGEF3 (HPRD) [PMID 11500380, 16055720]; RASGRF2 (IntAct/BioGRID) [PMID 32203420]; RBM10 (IntAct/BioGRID) [PMID 17332742]; RBM17 (IntAct/BioGRID/HPRD) [PMID 12234937, 17332742, 28514442, 33961781, 35831314]; RBM22 (BioGRID) [PMID 35271311]; RBM25 (IntAct) [PMID 17332742]; RBM3 (BioGRID) [PMID 26472337]; RBM39 (IntAct/BioGRID) [PMID 17332742, 28302793]; RBM5 (IntAct/BioGRID) [PMID 17332742]; RBM8A (BioGRID) [PMID 35271311]; RBMX (IntAct/BioGRID) [PMID 17332742]; RCAN1 (IntAct) [PMID 35914814]; REST (BioGRID) [PMID 27976729].
SF3A2 interacts with RETN (HPRD) [PMID 8211113]; RIGI (BioGRID) [PMID 32513696]; RNF4 (BioGRID) [PMID 29180619]; RNPS1 (IntAct/BioGRID) [PMID 17332742]; SAP18 (BioGRID) [PMID 35271311]; SAP30BP (IntAct/BioGRID) [PMID 17332742]; SART1 (IntAct/BioGRID) [PMID 17332742, 22939629, 35271311]; SEC31B (IntAct/BioGRID) [PMID 17332742]; SF1 (IntAct/BioGRID) [PMID 17332742, 26420826]; SF3A1 (BIND/IntAct/BioGRID/HPRD) [PMID 11500380, 11533230, 12234937, 16055720, 17332742, 22365833 and 6 more]; SF3A3 (IntAct/BioGRID) [PMID 12234937, 17332742, 22939629, 24981860, 26344197, 35271311 and 1 more]; SF3B1 (IntAct/BioGRID/HPRD) [PMID 12234937, 16055720, 17332742, 22939629, 26344197, 35271311 and 1 more]; SF3B2 (IntAct/BioGRID) [PMID 12234937, 17332742, 22939629, 35271311, 35831314]; SF3B3 (IntAct/BioGRID/HPRD) [PMID 11500380, 12234937, 16055720, 17332742, 22939629, 26344197 and 2 more]; SF3B4 (IntAct/BioGRID/HPRD) [PMID 11500380, 12234937, 16055720, 17332742, 26344197, 35271311 and 1 more]; SF3B5 (IntAct/BioGRID/HPRD) [PMID 12234937, 17332742, 24981860, 35271311, 35831314]; SF3B6 (IntAct/BioGRID/HPRD) [PMID 12234937, 17332742, 35271311, 35831314]; SH3RF1 (BioGRID) [PMID 32296183]; SKIC8 (BioGRID) [PMID 35271311]; SLFN11 (BioGRID) [PMID 33863777]; SLU7 (BioGRID) [PMID 35831314]; SMARCC1 (HPRD) [PMID 16055720]; SMARCC2 (HPRD) [PMID 16055720]; SMARCE1 (HPRD) [PMID 16055720]; SMC1A (BioGRID) [PMID 26344197].
SF3A2 interacts with SMNDC1 (IntAct/BioGRID/HPRD) [PMID 12234937, 17332742, 33961781, 35831314]; SMURF2 (BIND/IntAct/BioGRID/HPRD) [PMID 15231748]; SNIP1 (BioGRID) [PMID 30404004]; SNRNP200 (IntAct/BioGRID) [PMID 17332742, 26344197, 35271311, 35831314]; SNRNP40 (BioGRID) [PMID 35271311]; SNRNP70 (IntAct/BioGRID/HPRD) [PMID 9016565, 17332742, 35831314]; SNRPA (IntAct/BioGRID) [PMID 17332742, 26344197, 35831314]; SNRPA1 (IntAct/BioGRID/HPRD) [PMID 12234937, 17332742, 22939629, 24981860, 26186194, 26344197 and 4 more]; SNRPB (IntAct/BioGRID/HPRD) [PMID 12234937, 17332742, 33961781, 35271311, 35831314]; SNRPB2 (IntAct/BioGRID/HPRD) [PMID 9016565, 12234937, 17332742, 33961781, 35271311, 35831314]; SNRPC (IntAct/BioGRID) [PMID 17332742, 26344197, 35271311]; SNRPD1 (IntAct/BioGRID/HPRD) [PMID 12234937, 17332742, 35271311, 35831314]; SNRPD2 (IntAct/BioGRID/HPRD) [PMID 12234937, 17332742, 26344197, 35271311, 35831314]; SNRPD3 (IntAct/BioGRID/HPRD) [PMID 12234937, 17332742, 33961781, 35831314]; SNRPE (IntAct/BioGRID/HPRD) [PMID 12234937, 17332742, 28514442, 33961781, 35831314]; SNRPF (IntAct/BioGRID) [PMID 12234937, 17332742, 28514442, 33961781, 35271311]; SNRPG (IntAct/BioGRID/HPRD) [PMID 12234937, 17332742, 33961781]; SNRPN (IntAct/BioGRID) [PMID 28514442, 33961781]; SNW1 (BioGRID) [PMID 35271311, 35831314]; SNX9 (BioGRID) [PMID 35831314]; SRP9 (BioGRID) [PMID 35271311]; SRRM1 (BioGRID) [PMID 17332742]; SRRM2 (IntAct/BioGRID) [PMID 17332742]; SRRT (IntAct/BioGRID) [PMID 17332742]; SRSF1 (IntAct/BioGRID/HPRD) [PMID 12234937, 17332742, 35831314].
SF3A2 interacts with SRSF2 (IntAct/BioGRID) [PMID 17332742]; SRSF3 (IntAct/BioGRID) [PMID 17332742]; SRSF4 (IntAct/BioGRID) [PMID 17332742]; SRSF5 (IntAct/BioGRID) [PMID 17332742]; SRSF6 (IntAct/BioGRID) [PMID 17332742]; SRSF7 (IntAct/BioGRID) [PMID 17332742]; SRSF9 (IntAct/BioGRID) [PMID 17332742]; SUGP1 (IntAct/BioGRID) [PMID 17332742]; SYNCRIP (IntAct/BioGRID) [PMID 17332742]; TCERG1 (IntAct/BioGRID) [PMID 16055720, 17332742]; TFG (IntAct/BioGRID) [PMID 32296183]; TFIP11 (BioGRID) [PMID 35831314]; THRAP3 (BioGRID) [PMID 35271311]; TIPARP (BioGRID) [PMID 35439318]; TP53 (BioGRID) [PMID 32807901]; TPM3 (BioGRID) [PMID 22939629]; TRA2B (IntAct/BioGRID) [PMID 17332742, 35271311, 35831314]; TRAP1 (BioGRID/HPRD) [PMID 12234937]; TRIM67 (BioGRID) [PMID 36215168]; TRIP10 (IntAct/BioGRID) [PMID 32296183]; TRIR (IntAct/BioGRID) [PMID 17332742]; TTC33 (BioGRID) [PMID 35271311]; U2AF1 (IntAct/BioGRID/HPRD) [PMID 9016565, 12234937, 17332742]; U2AF2 (IntAct/BioGRID/HPRD) [PMID 9016565, 12234937, 17332742, 35831314]; U2SURP (BioGRID/HPRD) [PMID 12234937, 17332742, 35831314].
SF3A2 interacts with UFL1 (BioGRID) [PMID 32807901]; USP39 (BioGRID) [PMID 35271311]; USP45 (IntAct/BioGRID) [PMID 19615732]; VEZF1 (IntAct/BioGRID) [PMID 32296183]; WBP11 (IntAct/BioGRID) [PMID 17332742]; WBP4 (IntAct/BioGRID/HPRD) [PMID 16055720, 30021884]; WWOX (BioGRID) [PMID 24550385]; YBX1 (IntAct/BioGRID) [PMID 17332742]; YES1 (IntAct) [PMID 32296183]; YY1 (IntAct/BioGRID) [PMID 32296183]; ZC3H18 (IntAct/BioGRID) [PMID 17332742, 29298432, 35271311]; ZNF207 (IntAct/BioGRID) [PMID 17332742]; ZNF830 (BioGRID) [PMID 26344197]; ZRANB1 (BioGRID) [PMID 35944360].
SF3A2 is in a complex with ACIN1 (CORUM) [PMID 12226669]; ALYREF (CORUM) [PMID 11991638, 12226669]; AQR (CORUM) [PMID 11991638, 12226669]; BCAS2 (CORUM) [PMID 12226669]; BUD13 (IntAct/CORUM) [PMID 12226669, 14681455, 30765414, 31744343]; BUD31 (CORUM) [PMID 12226669]; CACTIN (CORUM) [PMID 11991638, 12226669]; CD2BP2 (CORUM) [PMID 12226669]; CDC40 (CORUM) [PMID 11991638, 12226669]; CDC5L (CORUM) [PMID 11991638, 12226669]; CDK12 (CORUM) [PMID 12226669]; CFAP20 (CORUM) [PMID 12226669]; CHERP (CORUM) [PMID 12234937]; CIRBP (CORUM) [PMID 12226669]; CPSF6 (CORUM) [PMID 12226669]; CRNKL1 (CORUM) [PMID 11991638, 12226669]; CTNNBL1 (CORUM) [PMID 12226669]; CWC15 (CORUM) [PMID 11991638, 12226669]; CWC22 (CORUM) [PMID 11991638, 12226669]; CWC27 (CORUM) [PMID 11991638]; DDX17 (CORUM) [PMID 12226669]; DDX23 (CORUM) [PMID 11991638, 12226669]; DDX39B (CORUM) [PMID 12226669]; DDX3X (CORUM) [PMID 12226669]; DDX41 (CORUM) [PMID 11991638, 12226669].
SF3A2 is in a complex with DDX46 (IntAct/CORUM) [PMID 12226669, 12234937, 14681455, 30765414, 31744343]; DDX5 (CORUM) [PMID 11991638, 12226669]; DHX15 (CORUM) [PMID 12226669, 12234937]; DHX16 (CORUM) [PMID 12226669]; DHX35 (CORUM) [PMID 11991638]; DHX38 (CORUM) [PMID 11991638, 12226669]; DHX8 (CORUM) [PMID 11991638, 12226669]; DHX9 (CORUM) [PMID 12226669]; DNAJC8 (CORUM) [PMID 12226669, 12234937]; EFTUD2 (CORUM) [PMID 11991638, 12226669]; EIF4A3 (CORUM) [PMID 11991638, 12226669]; ESS2 (CORUM) [PMID 11991638, 12226669]; FRG1 (CORUM) [PMID 11991638]; GPATCH1 (CORUM) [PMID 11991638]; HMG20B (CORUM) [PMID 12234937]; HNRNPA1 (CORUM) [PMID 11991638]; HNRNPA2B1 (CORUM) [PMID 11991638]; HNRNPA3 (CORUM) [PMID 11991638]; HNRNPC (CORUM) [PMID 11991638]; HNRNPF (CORUM) [PMID 11991638]; HNRNPH1 (CORUM) [PMID 11991638]; HNRNPK (CORUM) [PMID 11991638]; HNRNPM (CORUM) [PMID 11991638]; HNRNPR (CORUM) [PMID 11991638]; HNRNPU (CORUM) [PMID 11991638].
SF3A2 is in a complex with HSPD1 (CORUM) [PMID 12234937]; HTATSF1 (IntAct/CORUM) [PMID 12226669, 14681455, 30765414, 31744343]; IGF2BP3 (CORUM) [PMID 12226669]; IK (CORUM) [PMID 12226669]; ISY1 (CORUM) [PMID 11991638, 12226669]; LSM2 (CORUM) [PMID 11991638, 12226669]; LSM3 (CORUM) [PMID 11991638, 12226669]; LSM4 (CORUM) [PMID 12226669]; LSM6 (CORUM) [PMID 12226669]; LSM7 (CORUM) [PMID 12226669]; LUC7L3 (CORUM) [PMID 12226669]; MAGOH (CORUM) [PMID 11991638, 12226669]; MFAP1 (CORUM) [PMID 12226669]; MOV10 (CORUM) [PMID 12226669]; MTREX (CORUM) [PMID 11991638, 12226669]; NCBP1 (CORUM) [PMID 12226669]; NCBP2 (CORUM) [PMID 12226669]; NUDT21 (CORUM) [PMID 12226669]; PABPC1 (CORUM) [PMID 11991638, 12226669]; PAXBP1 (CORUM) [PMID 12226669]; PHF5A (IntAct/CORUM) [PMID 12234937, 14681455, 30765414, 31744343]; PLRG1 (CORUM) [PMID 11991638, 12226669]; PNN (CORUM) [PMID 11991638]; PPIE (CORUM) [PMID 11991638, 12226669]; PPIH (CORUM) [PMID 12226669].
SF3A2 is in a complex with PPIL1 (CORUM) [PMID 11991638, 12226669]; PPIL2 (CORUM) [PMID 12226669]; PPIL3 (CORUM) [PMID 11991638, 12226669]; PPM1G (CORUM) [PMID 12226669]; PPWD1 (CORUM) [PMID 11991638, 12226669]; PRP4K (CORUM) [PMID 11991638, 12226669]; PRPF18 (CORUM) [PMID 12226669]; PRPF19 (CORUM) [PMID 11991638, 12226669]; PRPF3 (CORUM) [PMID 12226669]; PRPF31 (CORUM) [PMID 12226669]; PRPF4 (CORUM) [PMID 12226669]; PRPF40A (CORUM) [PMID 12226669]; PRPF6 (CORUM) [PMID 11991638, 12226669]; PRPF8 (CORUM) [PMID 11991638, 12226669]; PUF60 (CORUM) [PMID 12226669, 12234937]; RALY (CORUM) [PMID 11991638]; RBM15 (CORUM) [PMID 12226669]; RBM17 (CORUM) [PMID 12226669, 12234937]; RBM22 (CORUM) [PMID 11991638, 12226669]; RBM25 (CORUM) [PMID 12226669]; RBM39 (CORUM) [PMID 12226669]; RBM8A (CORUM) [PMID 11991638, 12226669]; RBMX (CORUM) [PMID 11991638]; RBMX2 (IntAct) [PMID 14681455, 30765414, 31744343]; RNPS1 (CORUM) [PMID 12226669].
SF3A2 is in a complex with SART1 (CORUM) [PMID 11991638, 12226669]; SF1 (CORUM) [PMID 12226669]; SF3A1 (IntAct/CORUM) [PMID 10882114, 11533230, 11991638, 12226669, 12234937, 14681455 and 3 more]; SF3A3 (IntAct/CORUM) [PMID 10882114, 11533230, 11991638, 12226669, 12234937, 14681455 and 3 more]; SF3B1 (IntAct/CORUM) [PMID 11991638, 12226669, 12234937, 14681455, 30765414, 31744343]; SF3B2 (IntAct/CORUM) [PMID 11991638, 12226669, 12234937, 14681455, 30765414, 31744343]; SF3B3 (IntAct/CORUM) [PMID 11991638, 12226669, 12234937, 14681455, 30765414, 31744343]; SF3B4 (IntAct/CORUM) [PMID 12226669, 12234937, 14681455, 30765414, 31744343]; SF3B5 (IntAct/CORUM) [PMID 12234937, 14681455, 30765414, 31744343]; SF3B6 (IntAct/CORUM) [PMID 12226669, 12234937, 14681455, 30765414, 31744343]; SLU7 (CORUM) [PMID 11991638, 12226669]; SMNDC1 (CORUM) [PMID 12226669, 12234937]; SMU1 (CORUM) [PMID 12226669]; SNIP1 (IntAct) [PMID 14681455, 30765414, 31744343]; SNRNP200 (CORUM) [PMID 11991638, 12226669]; SNRNP27 (CORUM) [PMID 12226669]; SNRNP40 (CORUM) [PMID 11991638, 12226669]; SNRNP70 (CORUM) [PMID 12226669]; SNRPA (CORUM) [PMID 12226669]; SNRPA1 (IntAct/CORUM) [PMID 11991638, 12226669, 12234937, 14681455, 30765414, 31744343]; SNRPB (IntAct/CORUM) [PMID 11991638, 12226669, 12234937, 14681455, 30765414, 31744343]; SNRPB2 (IntAct/CORUM) [PMID 11991638, 12226669, 12234937, 14681455, 30765414, 31744343]; SNRPC (CORUM) [PMID 12226669]; SNRPD1 (IntAct/CORUM) [PMID 11991638, 12226669, 12234937, 14681455, 30765414, 31744343]; SNRPD2 (IntAct/CORUM) [PMID 11991638, 12226669, 12234937, 14681455, 30765414, 31744343].
SF3A2 is in a complex with SNRPD3 (IntAct/CORUM) [PMID 11991638, 12226669, 12234937, 14681455, 30765414, 31744343]; SNRPE (IntAct/CORUM) [PMID 11991638, 12226669, 12234937, 14681455, 30765414, 31744343]; SNRPF (IntAct/CORUM) [PMID 11991638, 12226669, 12234937, 14681455, 30765414, 31744343]; SNRPG (IntAct/CORUM) [PMID 11991638, 12226669, 12234937, 14681455, 30765414, 31744343]; SNU13 (CORUM) [PMID 12226669]; SNW1 (CORUM) [PMID 11991638, 12226669]; SPEN (CORUM) [PMID 12226669]; SRRM1 (CORUM) [PMID 11991638, 12226669]; SRRM2 (CORUM) [PMID 11991638, 12226669]; SRRT (CORUM) [PMID 12226669]; SRSF1 (CORUM) [PMID 11991638, 12226669, 12234937]; SRSF11 (CORUM) [PMID 12226669]; SRSF2 (CORUM) [PMID 12226669]; SRSF3 (CORUM) [PMID 12226669]; SRSF4 (CORUM) [PMID 12226669]; SRSF5 (CORUM) [PMID 12226669]; SRSF6 (CORUM) [PMID 12226669]; SRSF7 (CORUM) [PMID 12226669]; SRSF9 (CORUM) [PMID 12226669]; SYF2 (CORUM) [PMID 11991638, 12226669]; SYNCRIP (CORUM) [PMID 11991638]; TCERG1 (CORUM) [PMID 12226669]; TFIP11 (CORUM) [PMID 11991638, 12226669]; THOC1 (CORUM) [PMID 12226669]; THOC2 (CORUM) [PMID 12226669].
SF3A2 is in a complex with THOC3 (CORUM) [PMID 12226669]; THOC5 (CORUM) [PMID 12226669]; THOC6 (CORUM) [PMID 12226669]; THOC7 (CORUM) [PMID 12226669]; TRA2B (CORUM) [PMID 12226669]; TRAP1 (CORUM) [PMID 12234937]; TRIR (CORUM) [PMID 12226669]; TXNL4A (CORUM) [PMID 12226669]; U2AF1 (CORUM) [PMID 11991638, 12226669, 12234937]; U2AF2 (CORUM) [PMID 12226669, 12234937]; U2SURP (CORUM) [PMID 12226669, 12234937]; USP39 (CORUM) [PMID 12226669]; VIRMA (CORUM) [PMID 12226669]; WBP11 (CORUM) [PMID 12226669]; WDR83 (CORUM) [PMID 11991638]; WTAP (CORUM) [PMID 12226669]; XAB2 (CORUM) [PMID 11991638, 12226669]; ZCCHC8 (CORUM) [PMID 11991638]; ZNF207 (CORUM) [PMID 12226669].